Organism: Rattus norvegicus
Source: Rat Genome Database disease ontology annotations
Evidence codes: ISO sequence orthology

Genes annotated directly (2):
- Ar (androgen receptor): ISO from CTD; ISO from OMIM; ISO from ClinVar PMID:10221692; 2 more | treatment, ISO PMID:26942099
- Gdnf (glial cell derived neurotrophic factor): ISO PMID:10447463

Disease: Kennedy's disease
A spinal muscular dystrophy that has material basis in an X-linked recessive expansion of CAG triplet repeats (glutamine) in exon 1 of AR gene encoding the androgen receptor.
Identifier: DOID:0060161
Synonyms: KD; Kennedy disease; Kennedys disease; Kennedy spinal and bulbar muscular atrophy; Kennedy Syndrome; SBMA
Parent terms: is a X-linked recessive disease; is a spinal muscular atrophy; is a Nervous System Heredodegenerative Disorders
